Gene set: Dermatophytosis
Species: Homo sapiens
Database: Enrichr library Jensen DISEASES
Set type: genes associated with a disease
Resource: http://diseases.jensenlab.org/

Genes (13):
ADGRL1, ADGRL2, B4GALNT2, CARD9, CD4, CDCA2, CLEC6A, CLEC7A, CLYBL, DEFB4A, PYDC1, TRIM4, TRS-TGA2
